microRNA set: GO0006469 negative regulation of protein kinase activity
Species: Homo sapiens
Database: miEAA, miRWalk GO mature

microRNAs (98):
- hsa-let-7a-5p
- hsa-let-7b-5p
- hsa-let-7e-5p
- hsa-let-7g-5p
- hsa-let-7i-5p
- hsa-miR-1-3p
- hsa-miR-100-5p
- hsa-miR-106a-5p
- hsa-miR-106b-5p
- hsa-miR-10a-5p
- hsa-miR-10b-5p
- hsa-miR-122-5p
- hsa-miR-1229-3p
- hsa-miR-124-3p
- hsa-miR-125a-5p
- hsa-miR-125b-5p
- hsa-miR-1260b
- hsa-miR-128-3p
- hsa-miR-1297
- hsa-miR-130b-3p
- hsa-miR-132-3p
- hsa-miR-132-5p
- hsa-miR-133a-3p
- hsa-miR-138-5p
- hsa-miR-141-3p
- hsa-miR-142-3p
- hsa-miR-143-3p
- hsa-miR-145-5p
- hsa-miR-149-3p
- hsa-miR-149-5p
- hsa-miR-155-5p
- hsa-miR-16-5p
- hsa-miR-17-5p
- hsa-miR-181a-5p
- hsa-miR-185-5p
- hsa-miR-186-5p
- hsa-miR-18a-5p
- hsa-miR-192-5p
- hsa-miR-193b-3p
- hsa-miR-196a-5p
- hsa-miR-19a-3p
- hsa-miR-19b-3p
- hsa-miR-200c-3p
- hsa-miR-203a-3p
- hsa-miR-20a-3p
- hsa-miR-20a-5p
- hsa-miR-21-5p
- hsa-miR-212-3p
- hsa-miR-215-5p
- hsa-miR-221-3p
- hsa-miR-222-3p
- hsa-miR-23b-3p
- hsa-miR-24-3p
- hsa-miR-26a-5p
- hsa-miR-26b-5p
- hsa-miR-296-3p
- hsa-miR-302a-3p
- hsa-miR-302b-3p
- hsa-miR-302c-3p
- hsa-miR-302d-3p
- hsa-miR-30a-5p
- hsa-miR-30b-5p
- hsa-miR-30c-5p
- hsa-miR-31-5p
- hsa-miR-320a-3p
- hsa-miR-324-5p
- hsa-miR-328-3p
- hsa-miR-331-3p
- hsa-miR-335-5p
- hsa-miR-34a-5p
- hsa-miR-369-5p
- hsa-miR-370-3p
- hsa-miR-374a-5p
- hsa-miR-374b-5p
- hsa-miR-378a-3p
- hsa-miR-421
- hsa-miR-423-5p
- hsa-miR-451a
- hsa-miR-455-3p
- hsa-miR-484
- hsa-miR-500a-3p
- hsa-miR-504-5p
- hsa-miR-511-5p
- hsa-miR-513a-3p
- hsa-miR-542-3p
- hsa-miR-550a-3p
- hsa-miR-615-3p
- hsa-miR-625-5p
- hsa-miR-628-3p
- hsa-miR-675-5p
- hsa-miR-7-5p
- hsa-miR-744-5p
- hsa-miR-92a-3p
- hsa-miR-93-5p
- hsa-miR-940
- hsa-miR-96-5p
- hsa-miR-98-5p
- hsa-miR-99a-5p
